Relations of Homo sapiens CYP2W1 in MSigDB transcription factor motif sets, through Pathway Commons

CYP2W1 has its expression controlled by PPARA; TEAD1.